Set: PMC7889351-6664453.f1.docx-24-Down Regulated Genes In LIUS-treated Bone Marrow Cells 12
Species: Homo sapiens
Database: Enrichr library Rummagene signatures
Study: PMC7889351
Set type: gene sets mined from supplementary tables of open-access papers
Resource: https://rummagene.com/

Labelled down (20):
- TCF19 (transcription factor 19)
- PTPN6 (protein tyrosine phosphatase non-receptor type 6)
- CD48 (CD48 molecule)
- CCR1 (C-C motif chemokine receptor 1)
- CDK6 (cyclin dependent kinase 6)
- SLC30A1 (solute carrier family 30 member 1)
- CENPA (centromere protein A)
- SYK (spleen associated tyrosine kinase)
- APOBEC1 (apolipoprotein B mRNA editing enzyme catalytic subunit 1)
- TLR6 (toll like receptor 6)
- CREG1 (cellular repressor of E1A stimulated genes 1)
- CKLF (chemokine like factor)
- LYL1 (LYL1 basic helix-loop-helix family member)
- ITGAM (integrin subunit alpha M)
- EPS15 (epidermal growth factor receptor pathway substrate 15)
- CDH1 (cadherin 1)
- FCER1G (Fc epsilon receptor Ig)
- RCSD1 (RCSD domain containing 1)
- NEIL3 (nei like DNA glycosylase 3)
- MTSS1 (MTSS I-BAR domain containing 1)
